# PCSK6

Organism: Homo sapiens
Source: miEAA, NPInter precursor

microRNAs (7):
- hsa-mir-107
- hsa-mir-122
- hsa-mir-137
- hsa-mir-150
- hsa-mir-181d
- hsa-mir-222
- hsa-mir-24-1
